Disease: Griscelli syndrome type 1
Species: Rattus norvegicus
Database: Alliance of Genome Resources disease annotations
Description: A Griscelli syndrome characterized by silvery gray sheen of the hair, hypopigmentation of the skin and neurological impairment without immunodeficiency that has material basis in mutations in the MYO5A gene on chromosome 15q21.2.
Identifier: DOID:0060832
Synonyms: Griscelli-Prunieras syndrome type 1; Griscelli-Pruniéras syndrome type 1; Griscelli syndrome, cutaneous and neurological type; Griscelli syndrome, cutaneous and neurologic type; Griscelli syndrome with neurological impairment; Griscelli syndrome with neurologic impairment
Parent terms: is a Griscelli syndrome
Evidence codes: IEA electronic annotation

Associated genes (3):
- Myo5a (myosin VA): implicated via orthology, IEA based on MYO4 (Sce), MYO5A (Hsa), Myo5a (Mmu), hum-2 (Cel)
- Myo5b (myosin Vb): implicated via orthology, IEA based on MYO4 (Sce), hum-2 (Cel)
- Myo5c (myosin VC): implicated via orthology, IEA based on MYO4 (Sce), hum-2 (Cel)
